# Tangier disease

Organism: Rattus norvegicus
Source: Alliance of Genome Resources disease annotations
Evidence codes: IEA electronic annotation

A hypolipoproteinemia that is characterized by markedly reduced levels of plasma high density lipoproteins resulting in tissue accumulation of cholesterol esters and that has material basis in homozygous or compound heterozygous mutation in the ABCA1 gene on chromosome 9q31.

Associated genes (1):
- Abca1 (ATP binding cassette subfamily A member 1): implicated via orthology, IEA based on ABCA1 (Hsa), Abca1 (Mmu)

Identifier: DOID:1388
Synonyms: A-alphalipoprotein neuropathies; A-alphalipoprotein Neuropathy; Alpha High Density Lipoprotein Deficiency Disease; analphalipoproteinemia; Analphalipoproteinemias; Cholesterol Thesaurismoses
Parent terms: is a polyneuropathy; is a Hypoalphalipoproteinemias
